cytoskeletal regulatory protein binding
Caenorhabditis elegans, Gene Ontology annotations

Binding to a protein involved in modulating the reorganization of the cytoskeleton.

Identifier: GO:0005519
Parent terms: is a cytoskeletal protein binding
Aspect: molecular function
Evidence codes: IPI physical interaction

Genes annotated directly (1):
- wsp-1 (CRIB domain-containing protein): enables, IPI with wip-1 PMID:16378591
